septum secundum development
Gallus gallus, Gene Ontology annotations

The progression of the septum secundum over time, from its initial formation to the mature structure.

Identifier: GO:0003285
Parent terms: is a atrial septum development
Child terms with annotated genes: atrial septum secundum morphogenesis (1)
Aspect: biological process
Evidence codes: IEA electronic annotation

Genes annotated directly (1):
- NKX2-5 (NK2 homeobox 5): involved in, IEA

Further genes annotated to more specific terms (1):
GATA4
